Organism: Gallus gallus
Source: Gene Ontology annotations
Aspect: molecular function
Evidence codes: IEA electronic annotation

Genes annotated directly (1):
- KAT2A (lysine acetyltransferase 2A): enables, IEA

Further genes annotated to more specific terms (41):
- MEAF6 (MYST/Esa1-associated factor 6)
- A0A8V0X4X8
- USP22 (ubiquitin specific peptidase 22)
- NAA40 (N(alpha)-acetyltransferase 40, NatD catalytic subunit)
- KAT6B (lysine acetyltransferase 6B)
- A0A8V0X4Y2
- NCOA1 (nuclear receptor coactivator 1)
- TAF9 (TATA-box binding protein associated factor 9)
- ESCO2 (establishment of sister chromatid cohesion N-acetyltransferase 2)
- KAT14 (lysine acetyltransferase 14)
- LOC121111906 (general transcription factor 3C polypeptide 4)
- NAA10 (N-alpha-acetyltransferase 10, NatA catalytic subunit)
- TAF1 (TATA-box binding protein associated factor 1)
- ING4 (inhibitor of growth family member 4)
- ESCO1 (establishment of sister chromatid cohesion N-acetyltransferase 1)
- KAT7 (lysine acetyltransferase 7)
- A0A8V1AH72
- KAT6A (lysine acetyltransferase 6A)
- BRPF3 (bromodomain and PHD finger containing 3)
- GTF2B (general transcription factor IIB)
- NAA30 (N(alpha)-acetyltransferase 30, NatC catalytic subunit)
- A0A8V0X885
- EP300 (E1A binding protein p300)
- NAA60 (N-alpha-acetyltransferase 60, NatF catalytic subunit)
- KAT2B (lysine acetyltransferase 2B)
- MCM3AP (minichromosome maintenance complex component 3 associated protein)
- BLOC1S1 (biogenesis of lysosomal organelles complex 1 subunit 1)
- ING3 (inhibitor of growth family member 3)
- CLOCK (clock circadian regulator)
- NAA50 (N(alpha)-acetyltransferase 50, NatE catalytic subunit)
- CREBBP (CREB binding protein)
- JADE1 (jade family PHD finger 1)
- NCOA3 (nuclear receptor coactivator 3)
- ATF2 (activating transcription factor 2)
- BRD1 (bromodomain containing 1)
- TAF10 (TATA-box binding protein associated factor 10)
- NAT9 (N-acetyltransferase 9 (putative))
- PHF10 (PHD finger protein 10)
- BRPF1 (bromodomain and PHD finger containing 1)
- NAA20 (N(alpha)-acetyltransferase 20, NatB catalytic subunit)
- HAT1 (histone acetyltransferase 1)

GO term: protein N-acyltransferase activity
Catalysis of the reaction: an acyl-CoA + L-lysyl-[protein] = N6-acyl-L-lysyl-[protein] + CoA + H+.
Identifier: GO:0140186
Synonyms: protein acyltransferase activity
Parent terms: is a acyltransferase activity, transferring groups other than amino-acyl groups; is a catalytic activity, acting on a protein
Child terms with annotated genes: protein N-acetyltransferase activity (42)
